Gene set: ARHGEF2
Species: Homo sapiens
Database: Harmonizome dataset Pathway Commons Protein-Protein Interactions
Description: Rho/Rac guanine nucleotide exchange factor (GEF) 2. Rho GTPases play a fundamental role in numerous cellular processes that are initiated by extracellular stimuli that work through G protein coupled receptors. The encoded protein may form complex with G proteins and stimulate rho-dependent signals. Alternatively spliced transcript variants encoding different isoforms have been identified.[provided by RefSeq, Jun 2009] (NCBI Entrez Gene Database, 9181)
Link: http://www.ncbi.nlm.nih.gov/gene/9181
Set type: interacting protein
Association: protein-protein associations from low-throughput or high-throughput protein-protein interaction data
Measurement: association by data aggregation

Genes (1891):
AARS1, AASS, ABCB7, ABCD1, ABCD3, ABCF1, ABCF3, ABI1, ABLIM1, ABR, ABRAXAS2, ACACB, ACAD11, ACAP2, ACIN1, ACLY, ACOT8, ACSF2, ACSL3, ACTB, ACTG1, ACTG2, ACTL6A, ACTN1, ACTN2,
ACTN3, ACTN4, ACTR1A, ACTR2, ADGRV1, ADK, ADNP, ADRM1, AFG2A, AFG2B, AFG3L2, AGAP3, AGK, AGPAT5, AGPS, AHCY, AHNAK, AIMP1, AIMP2, AKAP8, AKAP8L, AKT1, ALAD, ALDH18A1, ALDH1B1,
ALDH1L2, ALDH2, ALDH3A2, ALYREF, AMPD2, ANAPC1, ANAPC2, ANAPC7, ANKFY1, ANKRD28, ANKRD44, ANKRD52, ANLN, ANXA11, ANXA6, ANXA7, ANXA9, AP1B1, AP1S1, AP2A1, AP2A2, AP2B1, AP2M1, AP3B1, AP3D1,
AP3M1, AP3S1, APBB1IP, APC, APEH, API5, APPL2, AQR, ARAF, ARAP1, ARAP3, ARCN1, ARF4, ARF5, ARF6, ARFGEF1, ARFGEF2, ARFIP1, ARFRP1, ARGLU1, ARHGAP1, ARHGAP17, ARHGAP18, ARHGAP4, ARHGAP8,
ARHGEF1, ARHGEF10L, ARHGEF17, ARHGEF26, ARHGEF7, ARID1A, ARL1, ARL15, ARL2, ARL5A, ARL6IP1, ARL8B, ASCC2, ASCC3, ASF1A, ASF1B, ASS1, ATAD1, ATAD3A, ATAD3C, ATG3, ATG7, ATL3, ATM, ATP1A1,
ATP1A2, ATP1A3, ATP1A4, ATP2A1, ATP2A2, ATP2A3, ATP2B1, ATP2B2, ATP2B3, ATP2B4, ATP4A, ATP5F1B, ATP5F1C, ATP5MF, ATP6V0C, ATP6V1A, ATP6V1B2, ATP6V1C2, ATP6V1D, ATP6V1E1, ATP6V1H, ATR, ATRX, ATXN10, AURKA,
AURKB, AXIN1, BABAM1, BABAM2, BACH1, BAD, BAG6, BAIAP2, BANF1, BAZ1A, BBS9, BCAP31, BCAS2, BCL7C, BCLAF1, BCR, BID, BIN1, BLM, BLOC1S1, BLOC1S2, BLOC1S4, BLTP3B, BNIP1, BRAF,
BRD2, BRD4, BRD7, BRD8, BRIX1, BTAF1, BUB1, BUB1B, BUB3, BUD23, BUD31, BZW1, BZW2, C11orf58, C1QBP, CAB39, CALM1, CALR, CAMK2D, CAMK2G, CAMKK1, CAMSAP2, CAMSAP3, CAND1, CANX,
CAP1, CAPG, CAPN2, CAPRIN1, CAPZA1, CARD10, CARD9, CARS1, CASK, CAT, CBL, CCAR1, CCDC6, CCDC77, CCDC88A, CCN1, CCNB1, CCNT1, CCT2, CCT3, CCT4, CCT5, CCT6A, CCT7, CCT8,
CDC14A, CDC16, CDC20, CDC23, CDC25C, CDC27, CDC37, CDC42, CDC42BPB, CDC42BPG, CDC42EP1, CDC42SE2, CDC5L, CDC73, CDIPT, CDK1, CDK11A, CDK12, CDK16, CDK17, CDK18, CDK3, CDK5, CDK9, CDKN2AIP,
CELF1, CELF2, CEP170, CEP170B, CEP192, CEP250, CEP85L, CEPT1, CERT1, CFAP410, CGN, CHD1L, CHD3, CHD4, CHD7, CHD8, CHEK1, CHERP, CHI3L1, CHMP6, CHP1, CHTF18, CIB1, CIRBP, CISD2,
CKAP4, CKAP5, CLASP1, CLASP2, CLCN7, CLGN, CLINT1, CLN5, CLP1, CLPB, CLTA, CLTC, CNBP, CNOT1, CNOT10, CNOT11, CNOT12, CNOT3, CNP, COG3, COG4, COG5, COLGALT1, COPA, COPB1,
COPB2, COPE, COPG1, COPG2, COPS3, COPS5, COPS6, COPZ1, CORO7, CPLX1, CPNE3, CPSF1, CPSF2, CPSF3, CPSF4, CPSF6, CPSF7, CPT1A, CROCC, CRTC2, CRTC3, CSDE1, CSE1L, CSK, CSNK1A1,
CSNK1D, CSNK1E, CSNK2A2, CSTF2, CSTF3, CTNNA1, CTNNB1, CTNND1, CTPS1, CTPS2, CTSA, CTTN, CUL1, CUL4A, CUL4B, CUX1, CWC15, CYFIP1, CYFIP2, CYLD, CYRIA, CYRIB, DARS1, DAZAP1, DBR1,
DCAF7, DCTN1, DCTN2, DDB1, DDOST, DDX1, DDX17, DDX18, DDX19A, DDX19B, DDX20, DDX21, DDX23, DDX39A, DDX39B, DDX3X, DDX41, DDX42, DDX46, DDX47, DDX5, DDX52, DDX55, DDX6, DENND1A,
DENND4A, DENND4C, DEPDC7, DGKQ, DHCR24, DHCR7, DHRS4, DHX15, DHX16, DHX8, DHX9, DIAPH1, DIAPH3, DIDO1, DIMT1, DIS3, DLST, DMAP1, DMTN, DNAJA1, DNAJA2, DNAJA3, DNAJB1, DNAJB6, DNAJC13,
DNAJC9, DNM1, DNM1L, DNM2, DNM3, DOCK1, DOCK11, DOCK2, DOCK5, DOCK7, DOCK8, DOP1B, DPF2, DPM1, DPYSL2, DRG1, DSP, DTNA, DTNBP1, DTYMK, DUSP3, DYNC1H1, DYNC1I2, DYNC1LI1, DYNC1LI2,
DYNC2H1, DYNLL1, DYNLL2, DYNLRB1, EBNA1BP2, ECSIT, ECT2, EDC3, EDC4, EEF1A1, EEF1D, EEF1E1, EEF1G, EEF2, EEFSEC, EFTUD2, EGFR, EHD1, EHD4, EHHADH, EHMT1, EIF2B4, EIF2D, EIF2S1, EIF2S2,
EIF2S3, EIF3A, EIF3B, EIF3C, EIF3D, EIF3E, EIF3F, EIF3G, EIF3H, EIF3I, EIF3K, EIF3L, EIF3M, EIF4A1, EIF4A2, EIF4A3, EIF4B, EIF4E2, EIF4ENIF1, EIF4G1, EIF4G2, EIF4G3, EIF4H, EIF5B, ELAVL1,
ELF2, ELMO2, ELMO3, ELP1, EMG1, ENAH, ENKD1, ENTR1, EP400, EPB41, EPB41L2, EPB41L3, EPB41L5, EPHB2, EPPK1, EPRS1, EPS8, EPS8L2, ERAL1, ERBB3, ERBIN, ERCC1, ERCC3, ERCC6L, ERGIC1,
ERGIC2, ERGIC3, ERH, ERI2, ERLIN1, ERLIN2, ESYT1, ESYT2, ETF1, ETFA, ETV6, EVL, EWSR1, EXO1, EXOC1, EXOC2, EXOC3, EXOC4, EXOC5, EXOC6, EXOC7, EXOC8, EXOSC10, EXOSC6, EXPH5,
FAF1, FAF2, FAM110B, FAM193A, FANCD2, FANCI, FAR1, FASN, FBF1, FBL, FBXO6, FBXW7, FBXW8, FDFT1, FEN1, FERMT1, FGD3, FGD4, FHOD1, FIG4, FIP1L1, FKBP8, FLII, FMR1, FNBP1L,
FOXO3, FRG1, FUBP1, FUBP3, FUCA1, FUS, FXR1, FYB1, FYTTD1, G3BP1, G3BP2, GADD45GIP1, GALC, GALK1, GANAB, GAPDH, GAPVD1, GARRE1, GARS1, GART, GATAD2A, GATAD2B, GBA1, GBF1, GCDH,
GCN1, GDI2, GEMIN4, GEMIN5, GEMIN6, GFPT1, GFPT2, GIGYF1, GIGYF2, GIPC1, GM2A, GMPS, GNA11, GNA12, GNA13, GNA14, GNAI2, GNAI3, GNAL, GNAO1, GNAQ, GNAS, GNAT3, GNB3, GNPAT,
GOLGA7, GOLGB1, GOLIM4, GOLPH3, GOLPH3L, GOLT1B, GOPC, GOSR1, GOSR2, GPRASP1, GPRC5A, GPS2, GRIA4, GRIP1, GRK2, GRK3, GRTP1, GSDME, GSK3B, GSPT1, GTF2B, GTF2I, GTF3C1, GTF3C2, GTF3C3,
GTF3C4, GTF3C5, GTPBP1, GTPBP4, GULP1, H1-2, H1-4, H2BC13, H4C6, HACL2, HADHA, HADHB, HARS1, HASPIN, HAT1, HAUS1, HAUS3, HAUS7, HAX1, HBS1L, HDAC1, HDAC2, HDAC4, HDAC5, HDAC7,
HDLBP, HEATR3, HECTD1, HELLS, HERC1, HGS, HIC2, HIGD1A, HIP1, HIP1R, HIRA, HLA-B, HLTF, HMGB2, HMMR, HNRNPA0, HNRNPA1, HNRNPA2B1, HNRNPA3, HNRNPAB, HNRNPC, HNRNPD, HNRNPDL, HNRNPF, HNRNPH1,
HNRNPK, HNRNPL, HNRNPLL, HNRNPM, HNRNPR, HNRNPU, HNRNPUL1, HNRNPUL2, HOOK1, HOOK2, HSD17B4, HSP90AA1, HSP90AA2P, HSP90AA4P, HSP90AB1, HSP90AB2P, HSP90AB4P, HSP90B1, HSPA12A, HSPA1B, HSPA5, HSPA6, HSPA8, HSPA9, HSPB1,
HSPD1, HSPH1, HTATSF1, HTT, HUWE1, IARS1, IDH1, IDH2, IDH3A, IDH3B, IDH3G, IGBP1, IGF2BP1, IGF2BP2, IGF2BP3, IK, IKBIP, IKBKB, IKBKG, ILF2, ILF3, ILK, ILKAP, IMMT, IMPDH2,
INTS1, INTS12, INTS13, INTS3, INTS6, INTS8, IPO13, IPO4, IPO5, IPO7, IPO8, IPO9, IQCB1, IQGAP1, IQGAP2, IQGAP3, IRAK1, IRF9, IRS2, IRS4, IST1, ITGB2, ITPK1, JAK1, KANSL1,
KARS1, KCNAB1, KCNAB2, KCTD12, KCTD20, KDM1A, KHDRBS1, KHSRP, KIAA0930, KIAA1671, KIF11, KIF13B, KIF1B, KIF1C, KIF21A, KIF23, KIF27, KIF2A, KIF2C, KIF4A, KIF5A, KIF5B, KIF5C, KIFBP, KIFC1,
KLC1, KLC2, KLC4, KLHL40, KMT2D, KNL1, KNTC1, KPNA1, KPNA2, KPNA4, KPNB1, KRI1, KSR1, KTI12, KTN1, LAGE3, LAMP1, LAMP2, LAMTOR3, LANCL1, LARP1, LARP4B, LARS1, LAS1L, LCP1,
LDHA, LDHB, LDLRAP1, LEMD3, LENG9, LIG3, LIMA1, LIMS1, LIN7C, LMAN2, LMNA, LMO7, LONP1, LPCAT1, LPCAT2, LRBA, LRPPRC, LRRC1, LRRC40, LRRC47, LRRC59, LRRC8C, LRRFIP2, LRWD1, LSG1,
LSM12, LSM14A, LSM2, LSM3, LSM6, LSM7, LUC7L2, LUZP1, LYN, M6PR, MACF1, MAD1L1, MAD2L1, MAGED1, MAGED2, MAGEE2, MAGOH, MAP1S, MAP2, MAP2K1, MAP2K2, MAP2K3, MAP2K4, MAP2K7, MAP3K2,
MAP4, MAP7, MAPK1, MAPK13, MAPK14, MAPK3, MAPK8, MAPKAP1, MAPKAPK2, MARK1, MARK2, MARK3, MARK4, MARS1, MAST2, MATR3, MAX, MBD3, MCM2, MCM3, MCM4, MCM6, MCM7, MDN1, MED12,
MED12L, MED16, MED4, MELK, METTL13, MLH1, MLKL, MMS19, MOB1B, MOGS, MON2, MORF4L1, MORF4L2, MOSPD2, MPO, MPP2, MRE11, MRPS22, MRPS34, MSH2, MSH3, MSH6, MTA2, MTA3, MTCL2,
MTDH, MTHFD1, MTHFD1L, MTMR12, MTMR3, MTOR, MTREX, MVB12A, MVP, MYBBP1A, MYC, MYH2, MYH9, MYO15B, MYO18A, MYO1E, MYO1F, MYO5C, MYO6, MYO9A, MYO9B, MYOF, NAA38, NAAA, NACC1,
NADK, NAGLU, NAPA, NAPG, NARF, NARS1, NAT10, NAV1, NBN, NCAPD2, NCAPG, NCAPH, NCKAP1, NCKAP1L, NCKIPSD, NCOR1, NCOR2, NCSTN, NDC80, NDUFA5, NDUFA8, NDUFS1, NDUFS2, NDUFS3, NEDD1,
NEK4, NEK6, NEK9, NELFA, NELFB, NELFCD, NEU1, NF1, NF2, NFATC4, NFIC, NFKB2, NFKBIE, NIBAN1, NIBAN2, NIPBL, NKIRAS2, NOB1, NOL8, NOLC1, NOMO1, NONO, NOP16, NOP56, NOTCH1,
NOTCH2, NPM1, NR2C2, NR2F2, NR2F6, NRAS, NRDC, NRG1, NSF, NSRP1, NSUN2, NSUN5, NUCLEOLIN, NUDC, NUDT21, NUF2, NUP107, NUP133, NUP153, NUP155, NUP37, NUP93, NXF1, OAT, OGDH,
OGDHL, OGT, OLA1, OPLAH, ORC2, ORC3, OSBP, OSBPL11, OSBPL3, OSBPL8, OTUD4, OTULINL, OXSR1, P4HA1, PABPC1, PABPC3, PABPC4, PABPN1, PACSIN2, PAICS, PAK1, PAK4, PARD3, PARD6A, PARD6B,
PARD6G, PARP1, PARP4, PARP8, PARVA, PARVB, PAXIP1, PBRM1, PCBP1, PCBP2, PCF11, PCM1, PCMTD2, PCNT, PCTP, PCYOX1, PDCD2, PDCD4, PDCD6IP, PDCD7, PDHA1, PDHB, PDIA6, PDLIM7, PDS5A,
PDS5B, PDZD8, PELO, PELP1, PES1, PEX1, PEX10, PEX13, PEX14, PEX16, PEX19, PEX2, PEX3, PEX5, PFKFB2, PFKL, PFKM, PFKP, PGAM5, PHF3, PHF5A, PHGDH, PHLDA2, PHLDA3, PHLDB2,
PHLPP1, PI4KB, PICALM, PICK1, PIK3C2A, PIK3R1, PIK3R4, PIMREG, PITPNA, PITPNM1, PKN2, PKP2, PKP3, PLA2G4A, PLAA, PLCG1, PLEC, PLEK2, PLEKHA1, PLEKHA5, PLEKHA7, PLEKHF2, PLEKHG1, PLIN3, PLK1,
PLOD1, PLOD3, PLRG1, PLS1, PLS3, PMF1, PMPCA, PNMA1, PNMA2, PNN, PNO1, POGZ, POLD1, POLD2, POLD3, POLDIP3, POLE, POLR1C, POLR2A, POLR2B, POLR2E, POLR3D, POLR3E, POP1, PPA2,
PPFIA1, PPFIBP1, PPIH, PPM1B, PPM1D, PPM1H, PPP1CA, PPP1CB, PPP1CC, PPP1R9A, PPP1R9B, PPP2CB, PPP2R1A, PPP2R1B, PPP2R2A, PPP2R5A, PPP2R5B, PPP2R5D, PPP2R5E, PPP6C, PPP6R1, PPP6R2, PPP6R3, PPT1, PRCC,
PRKAA1, PRKAB1, PRKACA, PRKACB, PRKAG1, PRKAR2A, PRKCD, PRKCI, PRKDC, PRMT1, PRMT5, PRP4K, PRPF19, PRPF3, PRPF31, PRPF40A, PRPF6, PRPF8, PRR4, PRRC2A, PRRC2C, PSAP, PSEN1, PSMA1, PSMA2,
PSMA3, PSMA4, PSMA5, PSMA7, PSMB1, PSMB3, PSMB4, PSMB5, PSMC1, PSMC2, PSMC3, PSMC4, PSMC5, PSMC6, PSMD1, PSMD11, PSMD12, PSMD13, PSMD14, PSMD2, PSMD3, PSMD4, PSMD6, PSMD7, PSME4,
PSPC1, PSTPIP2, PTBP1, PTBP2, PTBP3, PTGES2, PTK2, PTK2B, PTP4A1, PTPN1, PTPN13, PTPN14, PTPN6, PTPN9, PUF60, PUM1, PUM2, PURA, PUS1, PUS7, PUS7L, PWP1, QARS, R3HDM1, R3HDM2,
RAB11FIP1, RAB11FIP2, RAB13, RAB18, RAB1A, RAB1B, RAB20, RAB21, RAB25, RAB2A, RAB35, RAB3GAP2, RAB43, RAB5A, RAB5B, RAB7A, RAB8A, RAB9A, RABL2A, RAC1, RAC2, RAC3, RACGAP1, RAD18, RAD21,
RAD50, RAE1, RAF1, RALA, RALB, RALGPS2, RALY, RANBP1, RANBP2, RANGAP1, RAP1A, RAP1GDS1, RAP2B, RAPGEF6, RARS1, RASAL2, RASAL3, RASSF8, RAVER1, RB1, RB1CC1, RBBP4, RBBP5, RBBP7, RBM10,
RBM12, RBM14, RBM15, RBM17, RBM22, RBM26, RBM27, RBM3, RBM39, RBM4, RBM42, RBM45, RBM7, RBMS1, RBMX, RBX1, RCN2, RCOR1, RECQL, REEP4, REPS1, RFC1, RFC2, RFC3, RFC4,
RFC5, RFX1, RFX5, RHEB, RHOA, RHOB, RHOBTB1, RHOBTB2, RHOC, RHOD, RHOF, RHOG, RHOH, RHOJ, RHOQ, RHOT1, RHOT2, RHOU, RHOV, RIC8A, RICTOR, RIF1, RIN1, RING1, RINT1,
RIOK1, RMND1, RNF130, RNF17, RNF2, RNF32-DT, RNF41, RNGTT, RNH1, RNMT, RNPC3, RNPEP, ROCK1, ROCK2, RPA1, RPA2, RPA3, RPL10, RPL12, RPL13, RPL15, RPL17, RPL18, RPL19, RPL22,
RPL23, RPL23A, RPL24, RPL26, RPL26L1, RPL27A, RPL3, RPL31, RPL35, RPL36, RPL36A, RPL37, RPL38, RPL4, RPL5, RPL7A, RPL8, RPLP0, RPLP2, RPN1, RPN2, RPP30, RPS10, RPS11, RPS12,
RPS13, RPS14, RPS15, RPS15A, RPS17, RPS18, RPS19, RPS2, RPS21, RPS23, RPS24, RPS25, RPS26, RPS27, RPS28, RPS29, RPS3, RPS3A, RPS4X, RPS6, RPS6KA1, RPS6KA2, RPS6KA3, RPS6KA4, RPS6KA5,
RPS6KB2, RPS7, RPS8, RPS9, RPSA, RRAS, RRAS2, RRM1, RRP36, RSU1, RTCA, RTCB, RTKN, RTRAF, RUFY1, RUVBL1, RUVBL2, RXRB, SACK1B, SACK1D, SACK1H, SACM1L, SACS, SAMD4A, SAMD4B,
SARS1, SART1, SART3, SCAF11, SCAF8, SCAMP1, SCAMP2, SCAMP3, SCAMP4, SCARB2, SCCPDH, SCFD2, SCN3A, SCRIB, SCYL1, SCYL2, SDF4, SDHA, SEC16A, SEC22B, SEC23A, SEC23B, SEC24C, SEC31A, SEC31B,
SEC61A1, SEC61B, SEC61G, SEC63, SEH1L, SEL1L, SELENBP1, SELENOH, SENP3, SEPTIN10, SEPTIN11, SEPTIN2, SEPTIN7, SEPTIN8, SEPTIN9, SERBP1, SERPINB8, SERPINH1, SETX, SF3A1, SF3A2, SF3A3, SF3B1, SF3B2, SF3B3,
SF3B4, SFI1, SFPQ, SFT2D2, SFXN3, SGK3, SGPL1, SH2D3A, SH3BP1, SH3GL2, SH3GLB1, SH3GLB2, SH3PXD2A, SH3RF1, SH3RF3, SHC1, SHD, SHKBP1, SHMT2, SHOC2, SHROOM3, SIGMAR1, SIN3A, SIPA1L3, SKAP1,
SKP1, SLC1A5, SLC25A1, SLC25A11, SLC25A12, SLC25A13, SLC25A24, SLC30A9, SLC3A2, SLC7A5, SLIRP, SLIT2, SMAD2, SMAD4, SMARCA2, SMARCA4, SMARCA5, SMARCAD1, SMARCB1, SMARCC1, SMARCC2, SMARCD1, SMARCE1, SMC1A, SMC2,
SMC3, SMC4, SMCHD1, SMN2, SNAP23, SNAP29, SNAPC4, SNAPIN, SND1, SNF8, SNRNP200, SNRNP40, SNRNP48, SNRNP70, SNRPA, SNRPA1, SNRPB2, SNRPD1, SNRPD2, SNRPD3, SNRPE, SNTB2, SNUPN, SNW1, SNX1,
SNX12, SNX13, SNX14, SNX15, SNX17, SNX18, SNX2, SNX27, SNX3, SNX4, SNX5, SNX6, SNX7, SNX8, SNX9, SORBS1, SORBS2, SPC25, SPEN, SPTAN1, SPTBN1, SPTLC1, SQOR, SQSTM1, SREK1,
SRGAP2, SRP14, SRP19, SRP54, SRP68, SRP72, SRP9, SRPRA, SRPRB, SRRM1, SRRM2, SRRT, SRSF1, SRSF11, SRSF2, SRSF3, SRSF4, SRSF5, SRSF6, SRSF7, SSB, SSBP1, SSR4, SSUH2, STAB1,
STAG1, STAG2, STAM, STARD7, STAT1, STAT3, STAT5A, STAT5B, STAT6, STEAP3, STIP1, STK24, STK3, STK38, STK39, STOML2, STRAP, STX12, STX17, STX18, STX3, STX4, STX5, STX7, STXBP2,
STXBP3, SUB1, SUCLG1, SUGP2, SUGT1, SUMO1, SUN2, SUPT16H, SUPT4H1, SUPT5H, SUPV3L1, SURF4, SYK, SYMPK, SYNCRIP, SYNJ2BP, TAF10, TAF12, TAF15, TAF5L, TAF9, TAGLN2, TANC2, TAOK1, TAOK3,
TAP1, TAP2, TARDBP, TARS1, TBC1D1, TBC1D10B, TBC1D15, TBC1D17, TBC1D22A, TBC1D22B, TBC1D4, TBC1D5, TBC1D9B, TBK1, TBKBP1, TBL1XR1, TCF20, TCP1, TCP11L1, TECR, TELO2, TENT4A, TEX15, TGFBRAP1, THAP1,
THOC1, THOC2, THRAP3, TIA1, TIAL1, TIMM50, TIPRL, TJP2, TLN1, TLN2, TM9SF1, TMED1, TMEM33, TMOD3, TMPO, TMTC2, TNFAIP2, TNFAIP8, TNK1, TNPO1, TNPO2, TOP1, TOP2A, TOX4, TP53BP2,
TPD52L1, TPP1, TPR, TPX2, TRAP1, TRAPPC3, TRAPPC4, TRAPPC5, TRIM21, TRIM25, TRIM28, TRIM32, TRIM33, TRIM41, TRIP12, TRIP13, TRMT112, TRMT1L, TRMT2A, TRMT6, TRMT61A, TRRAP, TRUB1, TSC1, TSC2,
TSG101, TSLIG3A, TSLIG3B, TTC1, TTC19, TTC27, TTC28, TTI1, TTK, TUBA1A, TUBA1B, TUBA1C, TUBA3E, TUBA4A, TUBAL3, TUBB, TUBB1, TUBB2A, TUBB2B, TUBB3, TUBB4A, TUBB4B, TUBB6, TUBB8, TUBG1,
TUBG2, TUBGCP2, TUBGCP3, TUBGCP4, TUFM, TWF1, TXLNA, TXN, U2AF1, U2AF2, U2SURP, UBA1, UBA5, UBA52, UBA7, UBAP2L, UBC, UBE2M, UBE2N, UBE2Q1, UBE2S, UBE3C, UBL4A, UBN1, UBR2,
UBR5, UCHL5, UHRF1, UMPS, UNC45A, UNC93B1, UPF1, UPF2, UQCRC2, URGCP, USE1, USO1, USP10, USP15, USP21, USP24, USP39, USP48, USP54, USP7, USP8, USP9X, UTP18, UTRN, VAC14,
VAMP3, VAPA, VAPB, VARS1, VASP, VCP, VDAC2, VIM, VIPAS39, VPS11, VPS16, VPS18, VPS25, VPS26A, VPS28, VPS29, VPS33A, VPS33B, VPS35, VPS36, VPS37B, VPS39, VPS45, VPS51, VPS52,
VRK1, VTA1, WAPL, WASF1, WASH2P, WASHC4, WASHC5, WDFY1, WDFY3, WDR18, WDR33, WDR5, WDR6, WDR77, WIZ, WLS, WNK1, WRNIP1, XAB2, XIRP1, XPC, XPO1, XPO4, XPO5, XPO6,
XPO7, XPOT, XRCC4, XRCC5, XRCC6, XRN1, XRN2, YBX1, YBX3, YEATS4, YIF1A, YKT6, YLPM1, YTHDC2, YTHDF2, YTHDF3, YWHAB, YWHAE, YWHAG, YWHAH, YWHAQ, YWHAZ, YY1, ZBTB7C, ZC3H4,
ZC3HAV1, ZC3HC1, ZCCHC8, ZFP36L2, ZFP91, ZFPL1, ZMAT5, ZMPSTE24, ZNF121, ZNF281, ZNF326, ZNF638, ZNF787, ZRANB2, ZW10, ZWILCH
